nhr-145 (NR LBD domain-containing protein) (part 3 of 4)
Caenorhabditis elegans, TF2DNA, genes with a predicted binding site upstream

Predicted targets, continued:
nhr-156, F11E6.11, F42G2.5, srg-41, F43B10.1, dhp-1, kin-5, F46F5.14, W03G11.3, C05C12.6, srbc-10, str-129, gad-2, nhr-61, rec-8, ver-4, fkb-3, C13B9.2, C01C10.2, W03C9.6, F46A8.5, ceh-18, scl-15, alh-11, ugt-54,
mapk-15, F53C3.1, sds-22, ZC13.1, unc-27, F21C10.3, srg-65, spn-4, trak-1, F35D11.3, T05C1.1, Y38F1A.1, srh-257, F54F7.2, dpy-4, T24H10.5, gst-22, Y50D4C.5, ZK1248.5, F14H12.3, Y119C1B.3, nlp-58, H01M10.2, str-211, stg-1,
T05A12.6, otpl-5, cutl-28, cyp-35A1, spin-3, nhr-71, nse-4, H41C03.2, K09C8.2, T15B7.17, F08D12.3, ppgn-1, srt-25, C49C8.2, F16C3.2, hint-1, nrps-1, C50F2.2, Y45F10A.7, cpt-5, thoc-1, dli-1, C18A3.7, his-4, cpg-19,
Y39A3A.3, pgk-1, srd-16, klp-7, gsto-1, ncx-7, F11A5.6, F19G12.9, srbc-24, F13H8.1, Y48G9A.6, ttr-1, ant-1.1, F16G10.5, ZC581.7, mgl-1, F15B9.6, ctsa-1.2, skr-15, srab-22, swsn-7, W03F9.4, Y43C5A.3, glrx-10, emb-8,
syd-9, Y23H5B.3, F14H3.3, set-31, ccch-3, F41G3.5, cdf-1, F44G4.7, lys-6, C06A6.2, Y54G2A.12, F42F12.4, ndua-12, C17B7.4, kgb-1, ZC196.2, cal-1, C06B3.7, T04A6.2, fbxb-34, scpl-3, spch-3, F40A3.7, srx-87, eif-2A,
F31B9.3, clec-222, H05O09.3, C06E7.88, lin-40, gip-1, C15C7.4, asah-2, F55B11.3, F28H6.4, F59B1.2, tatn-1, dhsl-4, C05D11.5, T24E12.11, T06G6.5, irld-47, F41G3.2, Y46C8AL.11, T02H6.3, dgat-2, dnj-1, gtnt-58, clec-64, ipla-5,
lsm-8, pas-3, K05G3.2, Y65B4A.4, pgp-2, mlck-1, wago-5, clhm-1, epg-5, cest-33, ttc-36, ZK177.2, F45E6.1, C35E7.7, Y26G10.6, mfsd-8.3, T13C5.3, F41E6.5, F13E9.9, F47B10.4, txt-1, F58F9.9, old-2, R07H5.9, chaf-1,
K02E7.4, cgt-2, lelo-4, cyp-13A7, daf-12, spr-4, ztf-8, F28A10.1, inx-17, T09E11.12, Y38C1BA.1, ZC443.2, fdx-2, cdc-5L, T20B6.2, Y45G5AM.6, ZK105.3, C52A11.3, K02E7.7, mog-7, C01H6.4, math-23, Y75B8A.33, str-78, W04A4.3,
asp-4, srj-25, mpst-5, F10C1.1, C24H12.6, srlf-7, F18A11.5, nhr-261, cup-14, math-26, swsn-4, mtm-1, dhrs-4, F11C7.2, gkow-1, Y69A2AL.2, R144.13, daf-15, srdf-2.2, F39E9.7, F53H4.6, AC8.12, nhr-75, fbxb-88, C18D11.9,
R12C12.6, F55C5.10, cyn-12, csp-3, F49F1.10, dct-6, F14D2.7, F14B4.1, pdl-1, clec-240, ZK643.7, mus-81, npp-8, hil-2, F53H2.3, C35C5.10, tsr-2, Y106G6D.1, hcp-3, lpl-1, iglr-2, gadr-6, F35C5.3, Y82E9BR.8, chaf-2,
bath-28, rpb-3, Y45G12C.3, Y53G8AR.6, srj-40, rab-1, C05A2.4, nit-1, eif-2alpha, dpf-5, B0244.11, pccb-1, col-84, C01G12.16, R06C1.6, B0393.4, hmg-4, F52E1.3, ugt-7, clec-72, F19C7.3, Y18D10A.22, F57A10.4, pdi-1, alh-7,
mltn-5, F30F8.10, F18G5.1, dyf-19, srd-3, doxa-1, R08B4.3, Y41C4A.7, gcy-17, aha-1, golg-5, Y18H1A.2, btb-10, dep-1, srx-35, K06A4.6, ins-19, mnat-1, Y69A2AR.1, K12C11.1, F20A1.6, hsp-3, F52E1.14, clec-6, prhg-1,
Y67A10A.7, F26F12.3, fbxa-2, zyg-8, sfxn-1.2, C02B10.6, T28C12.2, clec-204, C05E4.15, Y45F10D.14, irld-62, epn-1, rpa-1, linc-121, mam-6, gtnt-22, C06H5.11, mbl-1, F22E5.12, ltah-1.1, egl-20, gipc-1, comp-1, tyr-1, slx-1,
srh-82, ugt-59, Y48G10A.1, nlp-33, F32D8.7, R09H10.7, T02H6.6, C45G7.4, vha-4, gst-9, T28A11.19, daf-2, spp-19, cyp-13B2, F07E5.5, ugt-4, T05A8.1, T28D9.1, nlp-90, fat-4, syp-4, M04C9.4, C38C3.6, W10C8.3, F35H8.2,
asic-2, del-5, bbs-5, Y40H7A.11, sti-1, pgm-3, hen-1, hyls-1, slc-25A26, C32E8.1, C43D7.4, clr-1, rps-17, nssp-53, F25H2.7, col-141, epg-9, Y37E11B.1, ZK131.11, C06E1.1, srh-22, try-3, asb-2, polk-1, pcp-2,
cest-16, cdh-8, col-147, larp-1, ctnb-1, cyp-14A4, moc-5, casc-3, Y57A10B.2, F53H1.3, irld-17, C02B8.6, cdc-26, vit-4, K05C4.3, his-44, gna-2, F49E11.2, E03G2.1, pdcd-2, oac-52, srsx-35, nssp-66, C31H2.14, tars-1,
srd-38, F28B1.9, cyp-37A1, F40F9.10, rege-1, W03B1.5, pigg-1, cror-2, F07C3.16, T25B2.2, R09H3.2, rgs-7, T26H5.11, W02G9.10, uggt-1, sydn-1, math-42, dbd-2, glna-3, ensa-1, acs-4, flp-7, tbb-6, aptf-1, T02B11.8,
gpla-1, C09G4.4, Y57A10A.27, T28A11.13, F58D5.5, nlp-31, F17C11.4, Y47D3B.12, spe-48, Y47G6A.29, arv-1, F53F10.8, ceh-38, Y71F9AR.4, F36H2.5, gex-3, srx-10, F53H8.3, tsp-1, T28B4.2, F20C5.5, npr-42, slc-25A10, dve-1, F54B8.4,
ZC132.8, srh-1, F48F7.6, herc-1, C14A4.8, srx-58, mtl-1, col-160, F49D11.3, col-91, lap-1, usp-50, F46B3.23, F20A1.8, F38B6.4, cdkr-3, nhr-244, clec-90, srx-133, F28A10.7, pot-3, urm-1, ugt-29, ssq-4, idpp-14,
zip-1, W02D7.12, T23F6.2, str-146, coq-4, R155.3, C06A1.7, cyp-35A2, B0507.4, nadk-2, F11C1.9, act-5, srd-66, snrp-27, W02H5.5, nssp-38, cpb-1, gst-30, lin-10, his-51, ztf-14, F21C10.5, pqn-36, Y92H12BL.4, irld-21,
T28A11.4, his-42, nhr-198, vps-13A, nep-11, nduf-6, frpr-18, bbs-4, ile-1, trcs-2, C04E6.7, Y39A1A.2, srt-40, nlp-61, oac-34, T06D8.9, EEED8.18, F33E2.6, alh-10, F44B9.2, C24A3.2, Y23H5A.2, C05B5.4, F15H10.10, cutl-20,
srbc-7, gcy-3, nhr-16, clec-138, srt-9, pnc-2, srz-95, gpcp-2, ZC443.7, rpoa-12, unc-77, Y105E8A.28, Y39G8B.7, str-252, kmo-2, ugt-18, aat-7, C41D11.3, Y48G8AL.13, F29B9.12, trip-4, plc-1, F36H5.4, F57B1.6, dao-4,
srbc-12, B0001.5, T21E8.5, Y26D4A.17, ZC434.10, unc-84, R07B7.10, brf-1, R10E11.6, Y79H2A.3, F37C12.10, sprr-1, fbxb-108, erm-1, cls-3, clec-29, F15D3.4, taf-8, nemt-1, wht-5, rpl-5, kin-1, jip-1, srg-27, slc-25A21,
ceh-32, skr-3, srh-251, nssp-36, Y19D10A.8, pax-2, C04E6.5, sra-28, vglu-3, Y97E10C.1, srh-98, T21E12.5, K10C8.4, sahd-1, cyp-35B1, tebp-2, popl-5, mett-10, F48G7.4, pgm-2, srbc-3, nhr-149, ppk-2, dgtr-1, srh-83,
Y43D4A.6, deg-3, sre-2, mltn-12, nhr-113, Y76G2A.2, F26F4.2, ostb-1, twk-45, C39B10.4, cpsf-3, F46F5.16, vha-14, T09B9.3, gfat-2, T24F1.7, C34E7.3, Y53G8AL.1, F09E10.6, lsl-1, ZC53.4, F49H12.3, sec-23, F56D5.2, C33D9.13,
K09E9.7, Y102A5C.2, mel-11, Y57A10A.4, ahcy-1, nhr-78, klc-1, clec-61, F01G4.4, miga-1, C05A9.2, tgt-1, F38H12.5, srp-6, dao-6, ech-9, nlp-6, F09F9.5, nra-3, srw-12, F28E10.4, magu-2, ZK622.4, T12A7.6, H10D12.2,
nep-22, C50E3.13, F40A3.4, C29E4.12, nas-13, unc-86, F26B1.1, egas-1, srw-63, ttr-32, nhr-136, ttx-1, clc-17, C11H1.9, F47F2.1, twk-21, sru-4, nhr-260, str-238, C40H5.2, C13A2.11, C29F5.5, F21G4.1, F35F10.5, gtnt-15,
Y73B6BL.45, sdz-36, dhs-13, acp-2, C18A3.11, Y43F8B.19, F20D6.10, T10B9.14, Y45F10B.9, fbxb-1, Y41D4A.4, gpd-2, Y1A5A.2, glb-15, homt-1, gcy-33, C04G6.13, nstp-3, sri-37, Y76B12C.9, pat-12, srx-56, osta-1, F10C1.3, his-52,
duo-3, chil-8, peli-1, act-4, F26F2.2, col-131, trpp-1, dct-10, ZC374.2, tut-2, trh-1, grld-1, spe-12, plp-1, idpp-6, clec-43, K06A9.2, 21ur-13728, spp-10, grl-15, hpo-31, btb-13, gnrr-3, his-70, srz-78,
C16D6.1, ipla-2, sdpn-1, C18A11.4, F56D5.6, R07B1.13, F34H10.5, F13B6.1, fbxa-158, K02F6.7, zyg-9, gtnt-54, C44B7.11, srg-62, plx-2, cwp-5, osgn-1, gfm-1, nol-10, pudl-2, H02F09.3, F46F5.15, C54F6.17, cyn-17, M04B2.7,
srp-1, lido-17, F42A10.6, otpl-6, srh-288, srw-29, ceh-36, F55F3.4, C29F9.6, lgc-52, Y102A11A.3, aass-1, Y26D4A.21, srh-92, jun-1, Y17G9B.2, cyp-34A5, abu-11, M153.5, algn-13, itx-1, H41C03.1, srbc-21, F49C12.9, vha-2,
R03G8.3, B0252.1, nhr-145, lars-2, nspg-4, C06C6.9, ttr-9, ceh-81, mom-2, R07B7.8, F54D12.11, T08D2.4, Y8A9A.4, ZK1053.2, F11A5.9, cey-4, lron-13, copb-1, R13H4.5, Y43F8C.6, fbxb-64, F46F11.8, pqn-20, dhs-28, C34C12.1,
nssp-74, Y59A8B.12, F54E7.9, twk-30, F29B9.5, gst-31, srh-207, linc-4, skr-16, Y82E9BL.18, F15B10.3, F08A8.8, F14D2.15, srh-283, xpc-1, mec-1, srz-1, sup-35, F40A3.2, F27C8.2, srsx-5, C17H12.3, F15H10.7, lin-1, ttr-33,
pugs-9, T19B10.12, C40H1.7, nanp-1, mdt-26, ceh-21, Y82E9BL.12, F55G1.6, osm-11, F49C5.7, kin-18, enri-2, Y11D7A.19, hhat-1, str-97, rbm-12, T08H10.3, F58H1.7, chil-7, twk-10, sra-7, grif-1, ugt-61, prdx-2, gda-2,
C18A11.1, D2096.11, acs-14, R10E8.3, Y51H4A.22, gly-17, Y105E8B.9, pas-5, ifg-1, nhr-107, T14B4.5, scvp-1, F17C11.13, timm-17B.1, C49A9.2, srw-57, str-141, Y69E1A.4, dct-7, F59B2.14, H08M01.1, F14F7.4, C52B9.4, gst-3, trr-1,
dnj-25, natb-1, cTel3X.1, srbc-8, vwa-8, srw-55, wac-1.2, C06E1.7, C15A11.4, rom-2, dhs-9, F19B10.2, ZC412.5, F32E10.5, Y54F10BM.9, T03F7.5, Y41D4B.24, C16E9.1, ttr-54, clec-85, C05G5.5, ubxn-3, rnt-1, K12B6.4, pigv-1,
R05G6.5, stdh-2, gcy-11, rml-4, srx-108, Y59E9AR.1, F21C10.9, F36H12.10, C34C12.8, C08A9.3, fbxc-4, eak-6, F15E6.9, C36E8.4, F46B6.13, dbd-9, vsra-1, C46H11.10, haf-8, samt-1, hcf-1, fbxb-83, F43H9.3, C28H8.5, F46B6.9,
ten-1, zig-6, tmbi-4, rpc-11, prde-1, lgc-16, pdha-1, F14F9.4, fbxb-79, C14E2.7, nhr-208, oac-39, B0507.5, F55G11.6, F28B1.2, cdc-73, uaf-1, cyp-33C1, M01H9.4, odr-4, prmt-9, unc-97, him-5, nhr-194, dnj-19,
C07A9.10, math-6, T20H12.1, mls-2, pck-2, nspg-1, T18D3.6, cec-1, ttr-30, irld-45, nhr-115, srw-142, C03C11.1, hizr-1, nhr-262, mat-1, F42D1.4, unc-63, srw-69, srsx-36, Y10G11A.90, cdo-1, znf-474, cutl-14, F07G11.7,
hrdl-1, rpn-2, lam-3, ZK757.1, srab-4, sdz-28, pycr-4, gyf-1, Y17G9B.8, K10C2.6, B0496.6, nhr-206, bath-40, sor-1, T10F2.2, srt-3, Y38H6C.8, rpl-13A, Y55B1BR.5, srt-7, smg-1, fbxc-3, C01G10.14, clec-178, ckk-1,
Y95D11A.1, lpr-3, sek-5, fbxa-75, vps-26, F19B6.3, cal-3, ZK228.10, nhr-95, C35B1.9, flp-11, nas-8, F36H12.17, M163.7, spe-17, Y81B9A.3, R11D1.7, K08H2.10, rpb-6, pigs-1, F37A4.6, srx-89, F35A5.5, inx-9, T19D7.5,
Y102E9.6, Y82E9BR.20, sul-2, bgnt-1.4, R05H10.3, sre-23, F31E9.3, AH10.3, scl-5, sand-1, erp-44.2, C25H3.17, K07H8.12, sut-2, btbd-10, vet-1, F12E12.6, ZC250.4, F20D6.8, tdo-2, C37A5.7, dct-19, srxa-5, rabs-5, col-69,
rmh-2, eat-4, mdh-2, madd-4, Y25C1A.14, Y65A5A.24, T05B4.10, fox-1, hsp-4, C45G9.6, pbs-6, C43E11.9, F07B7.8, cka-1, fbxa-107, hdl-1, rif-1.1, aqp-4, rhi-1, Y37F4.5, Y11D7A.3, unc-57, pgp-12, T24C2.5, math-33,
msp-113, Y43F11A.1, T02E1.7, mmab-1, nlp-22, spig-5, C13B7.6, F25D1.3, rab-7, D1046.4, nssp-47, Y49A3A.3, F17C11.1, acr-21, elp-1, perm-2, Y53G8AR.5, spt-16, sto-3, R09A8.1, F31E3.2, nhr-276, R11A8.1, srsx-11, figo-1,
ftn-1, Y45F10C.1, F13C5.2, enpp-1, eat-2, clec-168, F37C4.4, nol-9, gpx-3, F56A4.5, F28H7.2, C04C3.7, deg-1, pnn-1, top-3B, rnh-1.2, F52F12.9, gst-38, fath-1, C33A12.19, ZK185.2, shw-3, R02E4.3, eri-5, W08E12.7,
H20J04.7, F55G7.4, ugt-46, mks-2, F48E8.8, istr-1, nlp-59, F10G2.4, gmap-2, F32B5.1, swm-1, C28F5.1, rsks-1, Y105E8A.14, F15B9.10, F41G3.6, nhx-3, clec-239, F08G12.1, srg-45, C39E9.12, lys-4, frm-8, C32E8.4, mak-1,
K10G9.2, rexd-1, F59D12.3, fbxl-1, Y48G1BL.6, Y46G5A.23, Y71A12B.8, rnp-2, C05C10.2, uev-3, ceh-58, F11D11.4, Y59A8B.26, rps-9, fbxc-55, F10D2.12, T21D12.12, cyp-25A6, F16A11.1, D1044.1, Y45F3A.8, msrp-7, suex-1, col-174, F57C2.5,
hosl-1, gst-10, scl-2, F40G9.19, stdh-3, fbxa-8, unc-98, C38D9.13, ttr-2, T22B3.3, math-5, T26F2.1, F47D12.3, ptr-22, srw-15, best-5, ced-12, C01G10.15, coh-1, sra-32, lgc-6, ceh-63, irg-7, C16D9.8, T12A7.10,
W08G11.1, copz-1, cyc-1, srx-60, sqv-3, bgnt-1.3, srw-89, Y57G11C.40, fce-1, W04G5.16, col-17, tep-1, ZK757.2, F22F1.3, col-14, inx-20, T20D3.11, F56C3.4, sri-39, clec-139, C18D4.4, fbxb-111, fli-1, B0035.13, dib-1,
R01H2.8, C30F12.5, alfa-1, B0361.11, drd-50, sdz-18, C05B5.1, sqv-8, clec-66, C07F11.2, chtb-3, R186.8, phac-1, srsx-31, F59E11.2, T28H11.7, Y45F10B.59, clec-238, C55A1.7, pdi-2, C41G7.7, srh-138, C18D11.6, try-15, K07A1.20,
T19D12.3, bra-1, T01C3.3, Y57G11B.6, T05B4.12, Y116A8A.4, Y7A9A.1, C01G5.4, ccdc-12, srz-74, M01F1.4, hot-3, W08F4.12, B0205.9, K06B9.2, txt-4, K02E2.8, appg-1, dnj-3, C14C6.5, lin-38, F02H6.7, C17E7.4, C06B8.2, Y73B6BL.31,
ppm-1.H, C04C3.6, nhr-210, tkt-1, clec-52, B0361.3, srw-88, clh-6, asps-1, cic-1, unc-14, srh-211, elpc-4, rlbp-1, acox-1.2, F35F10.7, col-80, clec-125, F55H12.7, col-46, C35A5.6, unc-8, spig-1, wrt-5, daf-1,
B0228.6, zipt-16, grl-14, H28G03.3, nep-14, T10B11.5, F46B6.2, fbxa-46, W09D6.1, nlp-68, F40H6.6, K01A6.4, spds-1, tsct-2, col-130, ZK154.1, nhr-104, frm-3, Y110A2AL.2, C49G7.7, scrm-5, rpl-37.1, nsy-7, lgg-3, F07G6.2,
med-1, F59H6.2, ddn-1, ndrr-2, clp-1, srx-48, gck-4, ule-3, pugs-4, F36H12.5, mtx-2, tba-8, F55G7.5, Y67H2A.10, ttbk-5, Y36E3A.2, Y42A5A.1, mex-1, C54G6.3, F31A3.5, F48G7.10, hpo-29, K03H6.1, ugt-48, phkb-1,
acdh-8, B0336.7, C07B5.6, C27D6.3, lbp-6, spig-11, ztf-2, F55H2.5, E02C12.10, rbm-28, T02B11.6, syp-2, rgl-1, srh-73, C54G7.1, ndub-2, C49A9.1, srw-82, wrt-2, C34H4.2, nhr-51, pals-37, srh-185, srw-143, nekl-2,
cox-14, mrps-22, mom-5, Y59C2A.2, R11D1.13, rgs-2, T05D4.5, F22H10.2, nhr-28, eral-1, srg-58, C47D12.5, mat-3, C14A4.12, C04G6.6, K10G4.10, C03D6.1, cee-1, M04D8.7, pkhm-2, F52F10.2, C16D9.6, Y119C1B.12, timm-23, cat-2,
D1044.4, srj-24, F54F2.6, clp-4, scl-9, W02D7.4, C18D11.10, F11D5.5, C09G9.8, F25H2.4, R02F11.10, C33D9.8, ugt-66, C07C7.1, sra-26, cox-6B, fbxc-37, C02B10.4, tiam-1, R05A10.5, fip-6, irg-5, coh-4, let-754, fipr-7,
fbxa-101, pqn-52, C05E11.6, phg-1, dbd-13, F48G7.9, cal-6, cky-1, R12H7.4, talp-3, C01A2.1, fbxa-50, hap-1, C50F4.1, T25B9.1, kxd-1, dpy-10, C35A5.4, math-49, dhs-30, C49F5.8, sec-61.B, C29F4.3, srh-222, T01C8.3,
F09C8.2, Y38E10A.20, dhs-26, sri-74, rme-8, egg-3, gtnt-5, glb-23, C10C5.5, soc-3, amt-2, F25E5.2, col-148, syx-5, F47B10.8, nlr-1, K11D9.3, C25H3.15, F28A10.9, C50F7.3, pqn-11, C04A11.2, agl-1, sre-50, W03F9.3,
F46C8.1, B0024.18, col-171, clec-108, nhr-124, twk-26, F28A10.2, srz-66, F31D5.7, F58E6.4, oac-3, Y9C9A.17, F26G1.1, srab-10, scc-2, C05D9.7, F29C6.1, tpp-2, cdk-14, cest-32, aspm-1, ptr-5, prmt-1, T22B7.7, F35C8.5,
str-162, F40G12.4, Y57G11C.14, K03B4.6, C17E4.11, zyx-1, F19F10.8, T06F4.3, ZK666.1, C40A11.7, nhr-177, B0511.11, F44G3.7, F09F9.3, hyl-1, R11G10.3, T25D1.2, E04F6.10, C52E4.12, dop-3, ins-31, srj-27, cec-10, nhr-42, ZK697.8,
Y38H6A.1, faah-6, galt-1, nish-1, spe-55, srw-66, K02D3.1, Y57A10C.8, cyp-13A12, R12B2.7, tbc-18, mei-1, lim-7, R08C7.12, sru-17, K05C4.4, wdfy-2, ttll-5, mvk-1, gldr-2, nhr-225, oac-48, spe-40, F38B6.2, mina-1,
srh-49, fut-1, Y38E10A.1, sru-26, sra-6, zipt-7.2, cof-2, C50E3.2, oac-29, sptl-3, C01G6.4, cup-2, cyb-2.1, Y47D3A.13, Y69A2AR.14, cyn-7, set-5, T20F5.4, ceh-45, C15H11.1, T09B4.2, arrd-15, hut-1, K02F2.5, C25A1.1,
polq-1, vamp-7, crn-5, pmk-1, mct-4, ZK218.11, D1037.1, gsnl-1, C14E2.1, C29F5.1, T12B3.2, sre-26, T11F9.22, rer-1, ZK1290.5, kin-4, Y57G7A.1, cdc-42, srbc-78, ldp-1, col-94, F47B3.5, Y73B3A.18, srlf-13, glct-2,
C38H2.3, F59B2.3, hlh-13, lgc-12, sru-28, F59A1.15, lon-1, cyn-5, fbxa-12, F28B12.6, K09C4.7, B0261.5, Y49F6C.6, mltn-4, clec-195, pals-16, sru-8, H20J04.1, Y46G5A.22, C53C11.5, ins-12, T01H3.3, clec-258, sto-6, Y97E10AR.6,
sshk-1, Y45G12C.1, odr-8, far-3, spe-49, F36D4.4, coq-5, srw-7, sra-25, hil-5, ril-1, che-7, F26H11.4, tass-1, F13H8.12, egas-3, dnj-8, K09C8.9, gon-1, F36D1.13, srb-17, pals-18, rars-2, Y22D7AL.16, H31G24.1,
str-240, glt-7, znf-236, nep-4, fbxa-111, rop-1, nas-7, F13H10.8, C46C2.3, fog-2, sym-3, Y49E10.21, unc-30, K08D9.4, uaf-2, srv-16, F23F1.6, Y46G5A.7, Y75B8A.39, dhc-4, M28.9, pqn-10, nssp-80, C40A11.6, exos-3,
pkn-1, srg-60, phkg-1, T16H12.3, F58H1.2, K07A1.1, C27F2.7, C24A3.1, T24C4.2, srj-13, col-35, Y44E3A.1, nsph-3.2, ppm-2, lgc-35, F54E2.4, F56D5.3, clec-31, C04F12.7, dhhc-7, cbp-3, srx-12, ZK177.3, cpg-24, tdrd-3,
iffb-1, F27B3.7, Y20C6A.1, memb-2, F37C4.5, F14F8.14, F26D11.13, srsx-28, ttb-1, mrpl-37, srw-87, spig-6, W01A8.8, sly-1, F56A4.4, F54D11.4, nhr-73, Y32G9B.1, clc-25, fat-1, srt-36, F10A3.4, F49C12.1, C03A7.13, pll-1,
glb-5, H09G03.1, emg-1, ZK643.6, cld-9, oac-21, cyp-13A6, str-102, srw-85, srlf-12, ZK596.2, col-74, cas-1, K04C2.8, kcc-2, sdz-19, str-109, rrp-8, hpx-2, nova-1, mpst-7, C34B4.2, aco-2, unc-16, F32D8.15,
C48B4.7, R13A1.7, F47B8.13, srz-54, nhr-250, txdc-12.2, C06E4.3, F11A5.5, pid-3, W10C8.4, ZK112.3, F20H11.1, msp-50, glb-6, F26F2.3, T28D6.5, ric-19, kdin-1, C46F11.6, K12G11.6, F44G4.5, C15B12.4, nhr-277, cpt-4, R107.5,
riok-3, F58D5.7, C10G8.4, T07D10.3, C46H3.3, Y18D10A.2, cutl-23, fbxa-92, D1086.6, ZK1225.1, Y43D4A.1, ran-5, F25H2.3, B0212.3, F35E12.6, che-3, hsd-1, vars-1, lips-12, nos-1, C07A4.3, pals-31, tbx-7, hpo-25, nssp-37,
npax-2, ref-2, oac-6, rtel-1, ZC434.3, clec-247, ccct-1, sri-77, cutc-1, ric-4, Y116A8C.43, C55A6.1, C50H2.13, twk-34, C08A9.10, C36E6.8, C17C3.9, osr-1, erp-44.1, nssp-85, ptp-4A2, K03H9.3, irld-39, nhr-9, T24C12.1,
acdh-4, Y53C12A.11, gst-14, cyn-3, srh-67, fbxb-99, gst-40, nspb-5, str-18, K01H12.4, T07F10.3, sto-1, glct-5, C48E7.1, drp-1, C24H10.2, R09E10.13, lips-6, H05C05.2, C30E1.7, C41G6.13, T02H6.9, nspg-5, rpn-6.1, K04C2.7,
irld-66, srt-54, dlc-1, R05D3.6, T11F8.4, T06D4.6, T08B1.4, C42D4.13, Y45G12C.16, T16G1.6, T22A3.6, eif-2beta, fipr-14, T02H6.4, pde-5, col-161, cuti-1, T18D3.5, F20B10.3, F56A8.5, glc-1, srbc-51, math-44, C35E7.4, cyp-33E2,
6R55.2, C15H9.9, pqn-22, spe-15, npr-36, clc-1, F36D1.5, rme-4, srh-252, F55G1.15, H03G16.6, ZC506.1, F38A1.6, F42A10.5, cpna-2, E01G4.3, F59A3.13, mip-2, F14H3.6, T06C10.3, W09H1.4, R07B1.6, E02A10.5, simr-1, F40H3.6,
clec-41, F58E2.3, gtr-1, srr-5, rom-3, ugt-58, srsx-8, nas-15, irld-41, srab-3, acs-13, 21ur-13277, T24A6.7, clec-179, glb-13, T02G6.5, Y51H4A.23, F35B3.1, R10F2.6, ncx-6, F58G1.8, C05B5.16, C39D10.8, Y51A2B.4, C23H5.8,
oac-20, dmsr-15, mig-32, unc-31, rpl-32, Y54H5A.2, Y105C5B.3, npr-39, F08D12.12, saps-1, str-67, nra-2, cth-1, emb-27, apn-1, smex-1, srn-1, K09D9.9, cutl-27, F52G3.5, Y59C2A.1, T19D12.9, rae-1, srv-7, npr-27,
pals-9, srw-107, K11E4.1, Y76B12C.6, sre-30, K04G2.4, T08G3.7, ntl-2.2, Y51F10.7, F33C8.4, unc-7, R04D3.2, K08C9.5, irld-49, F19C7.4, decr-1.3, F47B8.8, srbc-11, F21D9.2, nlp-63, pes-2.1, gtnt-43, F46G11.2, cyp-33C12, puf-11,
sdz-33, sams-5, Y24F12A.1, flp-33, gpa-5, Y116A8A.2, pgm-1, Y7A5A.1, F53C3.3, C47F8.5, Y51A2D.13, C47E8.4, sec-62, nep-18, F56B6.6, nssp-91, srd-39, asna-1, cest-10, C17H11.4, srt-22, F56A4.3, wrt-6, egl-38, srg-46,
F27E5.9, K08D10.9, F33H2.6, mrps-27, T13C2.7, F26F12.2, kin-10, htz-1, F28C6.5, set-13, aptf-3, C53B4.2, grl-11, let-721, dmsr-6, H20E11.3, C54H2.4, Y75D11A.3, cpna-1, F57B1.1, str-64, F25H9.7, math-30, cnnm-2, dod-24,
frpr-8, Y92H12A.5, F35D2.3, R10A10.1, fkb-4, unc-79, bkip-1, bus-17, sod-1, dhhc-13, F35E8.9, frpr-21, Y9C9A.8, eak-3, Y57A10A.5, ace-2, hlh-27, alh-3, B0563.1, smex-2, C02E7.10, W05B10.4, str-71, asp-9, C17G10.1,
nhr-183, K07E8.1, srw-84, mab-20, clsp-1, T22B11.3, glrx-21, R13D11.10, srt-17, emb-1, piit-1, nhr-106, F36A2.10, fbxb-115, F47D12.9, set-32, nas-28, fbxa-32, C42C1.9, srbc-50, F56H11.2, lgc-44, C25E10.12, tftc-5, dyf-11,
best-15, F11C1.1, shk-1, H12I19.8, sru-12, M04D5.1, C45G3.4, F59B10.4, mpst-3, BAH-4, cyp-33C11, hch-1, W03G11.2, dlk-1, nlp-16, syx-16, sru-6, lgc-7, catp-1, R08F11.1, ZC239.22, C33B4.2, C32H11.3, nud-2, B0250.5,
C53D6.10, gei-13, F46F2.3, fbxb-72, ztf-22, dhs-15, T21C9.9, nhr-64, T19H12.2, clec-15, Y48G1BM.9, bath-33, Y18D10A.4, T19A6.1, hpo-8, C17A2.7, srr-7, picd-1, B0393.7, T08B2.15, T09F5.12, C03F11.2, mboa-2, lact-8, twk-48,
F58G1.13, F13D11.3, C54C8.3, crp-1, mpz-5, C49C8.6, pes-7, ccch-1, C01G10.5, ncr-2, cap-1, mafr-1, K08C9.7, faah-2, K04F1.8, mom-4, F21F3.7, F11C3.1, arf-1, F21H7.2, pud-3, hnd-1, Y43F8B.10, F48B9.3, Y37D8A.6,
F43C11.7, C14E2.11, Y73B6BL.20, F43E12.1, ptr-8, 21ur-13395, ins-34, F43C1.5, lipl-3, ifa-4, K06B4.3, ghi-1, F58A4.6, ncr-1, clec-84, pifk-1A, F41E7.6, cep-1, nhr-256, F48G7.7, Y46D2A.3, zipt-9, Y53F4B.10, exc-4, fzy-1,
lgc-20, T12A7.9, lbp-1, anoh-1, Y17G9B.11, ard-1, C17H11.2, K07F5.8, lips-1, vbh-1, T28F3.9, Y105C5A.508, C05D9.4, fos-1, srh-194, W03A5.4, prmt-4, dop-4, srh-113, F53C3.7, W05H5.1, C26D10.6, irg-4, chil-25, rgs-3,
mua-6, F23H12.3, utx-1, W03C9.5, C27C7.5, nadk-1, irld-3, JC8.4, ciao-1, nhr-6, wrm-1, sru-18, mab-5, Y62H9A.10, EGAP9.4, mrpl-49, ZC266.1, swsn-2.2, frm-5.1, F11D5.1, F14D7.3, dkf-1, mrps-24, Y45F10B.12, bcf-1,
lips-15, T27F7.12, C27H5.6, fbxa-128, D2096.6, C04E7.4, Y47G6A.3, Y39F10C.2, srlf-19, M01E5.3, rpl-15, ubc-22, cyp-25A2, F14D7.9, ndub-7, tdc-1, ztf-11, mrp-8, sra-12, mxl-1, ZC84.1, swan-2, K09E2.3, egl-17, gtnt-44,
str-25, F19B10.4, B0294.1, oac-36, C04G6.4, nssp-83, bath-5, mab-31, exc-5, C01B7.7, nas-5, tin-10, F09B12.3, Y39A3B.1, lgc-47, str-134, bug-1, sysm-1, mod-1, F33E2.5, ins-14, srsx-16, Y40H4A.2, ZC132.3, Y57G11C.30,
wapl-1, Y45G5AM.3, str-90, col-170, C33D3.4, str-38, lron-4, asp-3, cdr-2, epac-1, pola-1, F07B7.2, sre-35, acl-4, srsx-29, dpf-1, Y95D11A.3, B0034.5, Y71G12B.38, T05E12.3, C50F4.10, K04F1.9, crn-3, srd-26, mrp-5,
Y38E10A.8, R02F11.9, irld-43, bbs-1, srab-18, srb-2, fkb-7, C09G9.1, sru-40, B0205.5, nlp-8, unc-4, nhr-23, F26F2.9, T02E9.6, gos-28, prx-2, srbc-64, clec-26, C29F3.7, Y57E12B.4, atrn-1, cpi-2, fubl-4, npr-12,
nas-39, C43F9.11, prel-1, ntr-1, grsp-2, trpp-12, idpp-11, fbxa-179, nhx-5, Y20F4.4, hlh-3, abt-1, C18B10.6, W04E12.3, glb-19, F44E2.10, lgc-23, Y110A2AR.1, ttr-20, C08B6.14, R05A10.4, pgp-4, F12A10.9, ZK218.3, srt-20,
ifb-1, C09H5.1, F47C12.6, F31A9.2, cah-3, R08C7.1, chk-1, cct-7, glb-33, W08E12.2, Y57A10B.7, srj-49, fkb-1, str-163, D2023.4, Y37E11AL.9, idpc-7, B0524.6, ZK1236.1, ppm-1.D, F46F5.4, col-146, K09F5.4, chil-19, sup-1,
C45H4.13, M110.9, abf-3, F54F7.6, T08G3.13, rpa-4, ekl-6, hpo-36, F32B6.4, npr-44, ccz-1, C18A11.3, srh-275, ttn-1, fbxa-94, clec-248, C08E3.1, dmsr-1, sre-42, K08F9.4, T08G5.9, pcrg-1, F58H10.1, F54F7.9, hda-10,
irld-31, T20H9.6, Y105E8A.13, ttr-19, prg-1, K10B3.1, klp-11, srt-4, cyp-29A2, F41H10.3, K02E11.9, B0205.12, gly-19, bas-1, inx-11, pqn-67, ZC239.21, F53B3.5, C56E6.7, ZK484.6, Y73C8C.4, syx-6, srd-55, ule-4, K12H6.12,
snrp-40.1, ftn-2, lin-14, pitr-3, F14F8.9, str-222, snap-29, ccdc-149, hrg-4, srz-83, F13C5.1, ostf-4, C11E4.8, R12C12.10, xtr-1, C48D1.1, nas-29, ZK1127.3, fbxb-74, sru-2, Y54G2A.57, fbxa-88, F36D3.1, Y73B6BL.27, F40E3.7,
R31.2, C40H1.9, H12I19.116, parn-1, Y45G5AM.9, M02G9.4, F26F2.1, F49H6.15, sod-3, nrx-1, fkh-4, M05B5.3, F32H2.6, C50D2.7, C31H2.4, wrt-10, C46F2.1, K01A2.3, ZC449.7, Y44A6D.1, srh-59, F44D12.2, nhr-135, C17F4.8, T25E12.14,
F56D6.11, tax-4, AC7.3, F54H12.2, B0507.6, T20G5.9, cpn-2, lmtr-2, ZC416.2, W09C3.4, C26C6.6, gtnt-36, pxd-1, E02C12.11, eas-1, Y13C8A.1, tag-209, ZK1240.8, T25G12.13, F57E7.4, psme-4, sru-20, srh-291, tag-229, dnj-11,
pals-24, eif-2D, zip-10, his-19, ska-1, W06A11.4, Y57A10A.31, Y41E3.18, Y71H2AM.14, dot-1.5, C37C3.11, F56H6.13, ptr-1, chil-3, clec-134, nhr-18, C54E10.6, twf-2, bgnt-1.7, glb-8, ife-1, F36F12.4, ribo-1, F16B4.7, clec-47,
C32F10.8, F56D6.9, mdt-20, F36H1.3, Y47D3B.3, srx-32, K09C6.3, dyf-6, syg-2, zmp-1, Y46D2A.1, Y39B6A.27, cyn-13, T13H5.1, sra-9, grsp-4, numr-2, srbc-34, Y57A10C.10, F56F11.4, wago-2, mrpl-19, lrpr-1, F13D12.10, fbxb-81,
Y37H2A.7, unc-40, ZK792.7, nuaf-1, tbb-4, ugt-14, Y73F8A.14, Y57G11C.1144, Y43F8B.28, F46F11.7, K04C2.3, hpo-38, idpp-3, F26G1.3, col-13, W03F11.4, Y42H9AR.1, T13G4.4, taf-11.2, srlf-34, F52B5.7, psf-3, hpo-7, ZK185.3, tre-3,
B0546.3, T07C12.10, D2045.7, ceh-9, tag-196, fbxb-40, C08F8.9, F45D11.14, F21D5.3, F20A1.2, C35D10.7, ZK354.6, trpl-4, clec-69, elo-5, C18H9.1, srg-23, K08D8.7, row-1, aex-5, flp-32, Y55F3BR.1, fbxa-61, igdb-2, vps-33.2,
T03F7.7, B0302.4, mcat-1, Y39E4A.1, nspf-2, taf-11.3, ugt-16, M05D6.8, R06C7.6, M04C9.3, F59G1.4, F44E7.3, pac-1, che-14, fitm-2, gtf-2H5, Y105C5B.23, F15A8.1, hgo-1, W04G3.5, mrpl-16, smf-1, arl-8, H10D18.6, ears-1,
taf-6.1, col-139, nrde-4, srab-20, nssp-76, acdh-2, T03E6.9, F01D5.10, sri-1, F01D4.5, T05C12.8, Y41D4B.6, F20G2.1, F14H3.4, C31G12.1, F48E8.3, emb-4, Y106G6A.4, mals-1, F17H10.1, nep-25, Y24D9A.7, F28D9.4, F48A9.2, F40F12.9,
mks-3, srt-16, affl-1, F26A1.8, let-765, ZK54.3, C23G10.7, bli-4, H14E04.3, wrt-9, ZK355.3, ftr-1, eef-1A.2, gst-11, meg-4, ZC373.5, K07A1.3, Y55F3AM.9, F47G3.1, unc-96, C40C9.4, tin-44, K05C4.10, D1054.18, F54D8.6,
gldi-3, C18H7.4, C43E11.5, ssb-1, F23D12.2, M01E11.1, egl-18, des-2, nssp-61, blmp-1, R03H10.5, F32B4.5, C04F5.8, Y106G6G.1, T11F8.1, wago-1, cyn-4, pgph-2, spv-1, B0478.3, ZC190.8, srsx-7, C28A5.6, C50F4.16, C08G5.6,
fkh-7, srh-180, R06A10.1, lbp-2, F47B8.1, rfc-2, Y32G9A.2, mpz-3, nssp-2, ZK353.10, Y37H2A.11, R01H2.4, C47A10.12, Y61B8A.6, T13F2.4, C14E2.6, T16G1.7, Y48G8AL.12, srv-15, msra-1, F47D2.11, lys-9, dnj-7, ttc-5, ZC84.7,
che-10, C30G7.4, fbxa-81, T05B9.1, Y46G5A.29, Y73B3A.10, C01G6.3, Y37E11AL.3, sams-3, ZK813.5, F32H5.3, srj-39, hmg-5, twk-4, his-21, lmtr-3, F47D12.7, hmr-1, T28D9.4, ttr-3, ergi-2, sup-9, srw-72, nprt-1, K05F6.4,
C34F6.10, col-153, K02B12.6, F02E11.4, lmtr-5, F52D2.7, C34G6.3, chil-22, dnj-15, F36D1.10, F25B3.4, C39D10.5, F10D7.4, T12F5.2, F49E12.10, ifas-1, alkb-7, srp-2, Y37H9A.1, F30A10.9, C27A7.8, C55A6.3, T26E3.6, F46H5.4, Y61A9LA.7,
K11H3.5, srbc-23, mig-18, pbo-4, abu-5, clec-11, F26F12.5, col-81, bath-29, T06E8.2, C18B12.4, fbxb-66, Y56A3A.22, cccp-1, ZK945.4, dhhc-2, F10E9.12, ina-1, F32G8.2, gfrp-1, pssy-2, rsef-1, Y110A7A.15, ccb-2, srx-102,
W03F9.1, pes-5, jud-4, K10B4.1, T19C3.6, sri-4, C25F9.14, lbp-5, tni-1, T01B10.5, clec-249, Y44A6D.5, lev-8, cyp-33C2, F40G9.15, bath-10, H43I07.1, C04A11.5, kynu-1, npr-2, rft-1, irld-44, sig-7, zyg-11, rnh-1.0
